GO term: NEDD8 transferase activity
Species: Rattus norvegicus
Database: Gene Ontology annotations
Description: Catalysis of the transfer of NEDD8 from one protein to another via the reaction X-NEDD8 + Y = Y-NEDD8 + X, where both X-NEDD8 and Y-NEDD8 are covalent linkages.
Identifier: GO:0019788
Parent terms: is a ubiquitin-like protein transferase activity
Child terms with annotated genes: NEDD8 conjugating enzyme activity (3); NEDD8 ligase activity (3)
Aspect: molecular function
Evidence codes: IBA biological aspect of ancestor; ISO sequence orthology

Genes annotated directly (3):
- Dcun1d1 (defective in cullin neddylation 1 domain containing 1): enables, IBA
- Dcun1d3 (defective in cullin neddylation 1 domain containing 3): enables, IBA
- Dcun1d4 (defective in cullin neddylation 1 domain containing 4): enables, IBA

Genes annotated directly: enables, IBA; ISO (4):
- Ube2m (ubiquitin-conjugating enzyme E2M)
- Dcun1d5 (defective in cullin neddylation 1 domain containing 5)
- Ube2f (ubiquitin-conjugating enzyme E2F (putative))
- Chmp2a (charged multivesicular body protein 2A)

Further genes annotated to more specific terms (3):
Mdm2, Rbx1, Rnf7
